Organism: Homo sapiens
Source: Enrichr library CellMarker 2024
Set type: marker genes of a cell type
Resource: http://bio-bigdata.hrbmu.edu.cn/CellMarker/

Genes (9):
GNGT2 THRB GNAT2 PDE6C GUCA1C PDE6H GRK7 OPN1LW RXRG

Set: Cone Photoreceptor Cell Retina Human
